ubiquitin recycling
Saccharomyces cerevisiae S288C, Gene Ontology annotations

Any process involved in the maintenance of an internal steady state of ubiquitin monomers and free ubiquitin chains at the level of the cell by recycling ubiquitin from proteasome-bound ubiquitinated intermediates.

Identifier: GO:0010992
Parent terms: is a cellular homeostasis
Child terms with annotated genes: free ubiquitin chain polymerization (6); free ubiquitin chain depolymerization (3)
Aspect: biological process
Evidence codes: IC inferred by curator; IMP mutant phenotype

Genes annotated directly (5):
- DOA1 (Doa1p): involved in, IMP PMID:18508771; IMP PMID:19805280; IMP PMID:7615550
- YUH1 (ubiquitin-specific protease YUH1): involved in, IC PMID:1429680
- RFU1 (Rfu1p): involved in, IMP PMID:19410548
- UBP2 (ubiquitin-specific protease UBP2): involved in, IMP (part of cellular response to hydrogen peroxide) PMID:25622294
- DOA4 (ubiquitin-specific protease DOA4): involved in, IMP PMID:19410548

Further genes annotated to more specific terms (8):
- UBC13 (E2 ubiquitin-conjugating protein UBC13)
- UBP15 (ubiquitin-specific protease UBP15)
- RAD5 (DNA helicase RAD5)
- UBP13 (ubiquitin-specific protease UBP13)
- MMS2 (E2 ubiquitin-conjugating protein MMS2)
- HUL5 (ubiquitin-ubiquitin ligase HUL5)
- UFD4 (putative ubiquitin-protein ligase UFD4)
- RSP5 (NEDD4 family E3 ubiquitin-protein ligase)
